Macrophage Brain Microglia CL:0000235
Mus musculus, Enrichr library Tabula Muris

Set type: marker genes of a cell type
Resource: https://tabula-muris.ds.czbiohub.org/

Genes (67):
Alcam, Arhgap15, Axl, B3gnt8, Bend4, Cadm3, Ccl17, Ccr1, Ccr2, Cd163, Cerkl, Ciita, Clec10a, Clec12a, Clec7a, Cpne2, Cybb, Dab2, Dock5, Dpep2, Emilin2, F13a1, Foxred2, Fxyd5, Gapt,
Gpr132, Gpr141, Hip1, Ifitm2, Iqgap2, Itga4, Itgal, Krt80, L1cam, Lilra6, Lilrb4a, Mdfic, Mob3b, Mrc1, Ms4a7, Msr1, Myo5a, Myof, Napsa, Nlrc4, Oas2, Olfm1, Pde7b, Pf4, Plbd1,
Rara, Rgs18, Runx3, S100a4, Samd9l, Sh3bgrl, Sh3pxd2b, Siglec1, Slamf7, Spn, Stap1, Tlr8, Tmem51, Tnip3, Trerf1, Trps1, Vav3
